Organism: Candida dubliniensis CD36
Source: Gene Ontology annotations
Aspect: biological process
Evidence codes: IEA electronic annotation

Genes annotated directly (1):
- URA4 (dihydroorotase): acts upstream of or within, IEA

Further genes annotated to more specific terms (1):
CPA1

GO term: pyrimidine nucleobase biosynthetic process
The chemical reactions and pathways resulting in the formation of pyrimidine nucleobases, 1,3-diazine, organic nitrogenous bases.
Identifier: GO:0019856
Synonyms: pyrimidine base anabolism; pyrimidine base biosynthesis; pyrimidine base biosynthetic process; pyrimidine base formation; pyrimidine base synthesis
Parent terms: is a pyrimidine nucleobase metabolic process; is a nucleobase biosynthetic process; is a pyrimidine-containing compound biosynthetic process
Child terms with annotated genes: 'de novo' pyrimidine nucleobase biosynthetic process (1)
